cutaneous fibrous histiocytoma
Homo sapiens, Harmonizome dataset DISEASES Text-mining Gene-Disease Association Evidence Scores

Set type: disease
Association: gene-disease associations from automated text-mining of biomedical literature
Measurement: association by text-mining

Genes (56):
- CD34 (CD34 molecule)
- CD68 (CD68 molecule)
- FOXO4 (forkhead box O4)
- HAVCR1 (hepatitis A virus cellular receptor 1)
- MMP11 (matrix metallopeptidase 11)
- TRAPPC6B (trafficking protein particle complex subunit 6B)
- CLEC2A (C-type lectin domain family 2 member A)
- LYZ (lysozyme)
- NAA11 (N-alpha-acetyltransferase 11, NatA catalytic subunit)
- COL1A1 (collagen type I alpha 1 chain)
- B3GAT1 (beta-1,3-glucuronyltransferase 1)
- CD163 (CD163 molecule)
- PDGFB (platelet derived growth factor subunit B)
- S100A9 (S100 calcium binding protein A9)
- HBA1 (hemoglobin subunit alpha 1)
- HBA2 (hemoglobin subunit alpha 2)
- PRKCB (protein kinase C beta)
- CTHRC1 (collagen triple helix repeat containing 1)
- STAB1 (stabilin 1)
- TNFAIP6 (TNF alpha induced protein 6)
- CRNN (cornulin)
- PRKCD (protein kinase C delta)
- ENO2 (enolase 2)
- MLANA (melan-A)
- F8 (coagulation factor VIII)
- FOXN1 (forkhead box N1)
- CALD1 (caldesmon 1)
- OMD (osteomodulin)
- EFNA5 (ephrin A5)
- IGFBP7 (insulin like growth factor binding protein 7)
- MITF (melanocyte inducing transcription factor)
- SERPINH1 (serpin family H member 1)
- DCD (dermcidin)
- FGF9 (fibroblast growth factor 9)
- MYOG (myogenin)
- PDGFA (platelet derived growth factor subunit A)
- CD74 (CD74 molecule)
- MIB1 (MIB E3 ubiquitin protein ligase 1)
- MYOD1 (myogenic differentiation 1)
- TP53 (tumor protein p53)
- APOD (apolipoprotein D)
- NGFR (nerve growth factor receptor)
- TNC (tenascin C)
- FANCL (FA complementation group L)
- MKI67 (marker of proliferation Ki-67)
- PCNA (proliferating cell nuclear antigen)
- S100A6 (S100 calcium binding protein A6)
- NES (nestin)
- HMGA1 (high mobility group AT-hook 1)
- KRT5 (keratin 5)
- PGM1 (phosphoglucomutase 1)
- PDPN (podoplanin)
- FGFR4 (fibroblast growth factor receptor 4)
- CD44 (CD44 molecule (IN blood group))
- FH (fumarate hydratase)
- ANOS1 (anosmin 1)
